Phenotype: decreased susceptibility to bone fracture
Species: Mus musculus
Database: Mouse Genome Informatics, Mammalian Phenotype annotations of single-gene genotypes
Description: reduced probability that injury or disease will result in damaged or broken bones
Identifier: MP:0009878
Synonyms: resistance to bone fracture
Parent terms: is a increased bone strength

Genes whose perturbation gives this phenotype (3):
- Ccr2 (C-C motif chemokine receptor 2): Ccr2<tm1Ifc>/Ccr2<tm1Ifc> PMID:19330010
- Cd14 (CD14 antigen): Cd14<tm1Frm>/Cd14<tm1Frm> PMID:15208271
- Tlr4 (toll-like receptor 4): Tlr4<Lps-d>/Tlr4<Lps-d> PMID:15208271
